GO term: cellular component organization
Species: Nakaseomyces glabratus CBS 138
Database: Gene Ontology annotations
Description: A process that results in the assembly, arrangement of constituent parts, or disassembly of a cellular component.
Identifier: GO:0016043
Synonyms: cell organisation; cellular component organisation at cellular level; cellular component organisation in other organism; cellular component organization at cellular level; cellular component organization in other organism
Parent terms: is a cellular component organization or biogenesis
Child terms with annotated genes: chromatin organization (68); organelle organization (198); endomembrane system organization (27); cellular component disassembly (10); cellular component assembly (132); microtubule organizing center organization (5); regulation of cellular component size (7); cellular anatomical entity morphogenesis (11); protein-containing complex organization (65); cellular component maintenance (1); actin cortical patch organization (7); external encapsulating structure organization (23); membrane organization (40); supramolecular fiber organization (24)
Aspect: biological process
Further genes annotated only to more specific terms: 326
Evidence codes: IEA electronic annotation

Genes annotated directly (1):
- CAGL0J08206g: acts upstream of or within, IEA
